fibroblast - Heart
Homo sapiens, Enrichr library HuBMAP ASCTplusB augmented 2022

Set type: marker genes of a cell type
Resource: https://hubmapconsortium.github.io/ccf-asct-reporter/

Genes (103):
ACSS2, AK1, ALDH18A1, ALDH2, ANAPC16, ANTXR1, ANXA5, ATP5F1C, ATPAF1, C1orf21, C1R, CALCOCO1, CBX7, CLMP, COL1A2, COL6A3, COQ8A, COQ9, CRY2, CTSH, CYB5R1, CYC1, DCN, DMPK, DPY19L1,
DUSP3, EIF4E3, EPS8, FBN1, FBXO31, FBXW4, FUNDC2, GABARAPL1, GAS6, GNG12, GOT1, GOT2, GSN, HADH, HADHA, HADHB, HAGH, HDAC11, IDH3A, IL6ST, IQSEC1, ISCU, KIF1C, KIRREL1, LAMB1,
LAMC1, LHFPL6, LMAN1, LPAR1, MAPKAPK3, MARCHF2, MFN2, MPC1, MPC2, MTFR1L, MXI1, MYO1B, NDUFB9, OSBPL1A, PAMR1, PDGFRA, PDHA1, PGM1, PINK1, PIP4K2A, PKIG, PLPP7, POGLUT3, PPP1R3F, PRKCI,
PROS1, PTPN13, RAB31, RAB8B, RASSF8, RGS5, RHOQ, RPN1, SDHA, SEPTIN11, SLC39A6, SLC6A8, SNAPC5, SNRPN, SNTA1, STARD10, SYNGR2, SYNPO, TFEB, THBS2, TMEM143, TMEM248, TRAK1, TWSG1, UBE2D4,
UQCRB, UQCRC1, ZBTB47
